Cell type: Macrophage, Prostate
Species: Homo sapiens
Database: CellMarker 2.0
Cell Ontology: CL:0000235
Papers: Resolving the immune landscape of human prostate at a single-cell level in health and cancer. Cell reports 2021 (PMID 34936871)
Tissue: Prostate
Condition: normal

Marker genes (2):
- MAC1: experiment (PMID 34936871)
- LGALS3 (galectin 3): reported as MAC2; experiment (PMID 34936871)
